Transcription factor: ZNF547 (zinc finger protein 547)
Species: Homo sapiens
Database: TransmiR v3, ChIP-seq

Level 1: binding at a predicted promoter (33):
- hsa-mir-10396a
- hsa-mir-12136
- hsa-mir-1227
- hsa-mir-1302-10
- hsa-mir-1302-3
- hsa-mir-153-1
- hsa-mir-2467
- hsa-mir-26a-1
- hsa-mir-3064
- hsa-mir-30c-1
- hsa-mir-30e
- hsa-mir-340
- hsa-mir-3648-2
- hsa-mir-3921
- hsa-mir-4440
- hsa-mir-4441
- hsa-mir-4485
- hsa-mir-4520-2
- hsa-mir-4660
- hsa-mir-4751
- hsa-mir-4793
- hsa-mir-5047
- hsa-mir-558
- hsa-mir-626
- hsa-mir-629
- hsa-mir-6728
- hsa-mir-6752
- hsa-mir-6789
- hsa-mir-6835
- hsa-mir-6859-2
- hsa-mir-7-3
- hsa-mir-8075
- hsa-mir-8089

Level 2: binding at a promoter supported by high-throughput data (44):
- hsa-mir-1226
- hsa-mir-1253
- hsa-mir-1292
- hsa-mir-1825
- hsa-mir-1914
- hsa-mir-2909
- hsa-mir-3121
- hsa-mir-3179-1
- hsa-mir-3179-4
- hsa-mir-3614
- hsa-mir-3651
- hsa-mir-3680-1
- hsa-mir-4438
- hsa-mir-4498
- hsa-mir-4503
- hsa-mir-4504
- hsa-mir-4515
- hsa-mir-4519
- hsa-mir-4644
- hsa-mir-4651
- hsa-mir-4707
- hsa-mir-4727
- hsa-mir-4774
- hsa-mir-4782
- hsa-mir-4786
- hsa-mir-499a
- hsa-mir-5000
- hsa-mir-5001
- hsa-mir-548ar
- hsa-mir-578
- hsa-mir-579
- hsa-mir-591
- hsa-mir-6070
- hsa-mir-609
- hsa-mir-640
- hsa-mir-647
- hsa-mir-6512
- hsa-mir-6780a
- hsa-mir-6859-3
- hsa-mir-6862-2
- hsa-mir-6866
- hsa-mir-7111
- hsa-mir-762
- hsa-mir-877
